# uridylyltransferase activity

Organism: Homo sapiens
Source: Gene Ontology annotations
Aspect: molecular function
Evidence codes: IDA direct assay; IEA electronic annotation

Catalysis of the transfer of an uridylyl group to an acceptor.

Genes annotated directly (4):
- UAP1 (UDP-N-acetylglucosamine pyrophosphorylase 1): enables, IEA
- TUT7 (terminal uridylyl transferase 7): enables, IDA PMID:28671666
- UAP1L1 (UDP-N-acetylglucosamine pyrophosphorylase 1 like 1): enables, IEA
- UGP2 (UDP-glucose pyrophosphorylase 2): enables, IEA

Further genes annotated to more specific terms (3):
- GALT (galactose-1-phosphate uridylyltransferase)
- TUT1 (terminal uridylyl transferase 1, U6 snRNA-specific)
- TUT4 (terminal uridylyl transferase 4)

Identifier: GO:0070569
Synonyms: uridyl transferase activity; uridyltransferase activity
Parent terms: is a nucleotidyltransferase activity
Child terms with annotated genes: UDP-N-acetylglucosamine diphosphorylase activity (2); UDP-glucose:hexose-1-phosphate uridylyltransferase activity (1); RNA uridylyltransferase activity (3); UTP-monosaccharide-1-phosphate uridylyltransferase activity (1); UDP-N-acetylgalactosamine diphosphorylase activity (1)
